Set: shoc2
Organism: Homo sapiens
Source: Harmonizome dataset GeneRIF Biological Term Annotations
Set type: biological term
Association: gene-biological term associations from literature-supported statements describing functions of genes
Measurement: association by literature curation
soc-2 suppressor of clear homolog (C. elegans). This gene encodes a protein that consists almost entirely of leucine-rich repeats, a domain implicated in protein-protein interactions. The protein may function as a scaffold linking RAS to downstream signal transducers in the RAS/ERK MAP kinase signaling cascade. Mutations in this gene have been associated with Noonan-like syndrome with loose anagen hair. [provided by RefSeq, May 2010] (NCBI Entrez Gene Database, 8036)

Genes (8):
HUWE1, MAPK1, MAPK3, MRAS, NRAS, RAF1, SCRIB, SHOC2
